# squamous cell neoplasm

Organism: Homo sapiens
Source: Alliance of Genome Resources disease annotations
Further genes annotated only to more specific terms: 377
Evidence codes: IDA direct assay

A cell type benign neoplasm composed_of epithelial cells located in the ectodermal or endodermal cells linking body cavities.

Associated genes (1):
- STRAP (serine/threonine kinase receptor associated protein): implicated, IDA PMID:16778189

Identifier: DOID:3168
Synonyms: epidermoid cell tumor; squamous cell neoplasms; squamous cell tumor
Parent terms: is a cell type benign neoplasm; is a Glandular and Epithelial Neoplasms
Child terms with annotated genes: acanthoma (2); squamous cell carcinoma (332); papilloma (54); papillary carcinoma (6)
